Divergent protein kinase domain family (DIPK)
Homo sapiens, HGNC gene groups

IPR022049 represents the C-terminal region of a family of FAM69 proteins from Metazoa and Viridiplantae that are active protein-kinases. The family members have a short transmembrane helix close to the N terminus, and thereafter are highly enriched with cysteines. FAM69 proteins are localised to the endoplasmic reticulum. Many members also have a short EF-hand, calcium-binding, domain just upstream of the kinase domain. The exact function of the more N-terminal family is uncertain. References: PMID:23840464.

Identifier: HGNC group 1622

Members (6):
DIPK2A, PKDCC, DIPK2B, DIPK1A, DIPK1C, DIPK1B
